GO term: dibasic protein processing
Species: Canis lupus familiaris
Database: Gene Ontology annotations
Description: Any protein processing achieved by the cleavage of a peptide bond after two basic amino acids within a protein.
Identifier: GO:0090472
Parent terms: is a protein processing
Aspect: biological process
Evidence codes: IEA electronic annotation

Genes annotated directly (1):
- FURIN (furin, paired basic amino acid cleaving enzyme): involved in, IEA
